Organism: Mus musculus
Source: Alliance of Genome Resources curated wild-type expression
Aspect: anatomical structure

Genes expressed here (51):
- Alx1 (ALX homeobox 1): (TS15, RNA in situ) PMID:11520673; (TS15, RNA in situ) PMID:8673125; 1 more
- Alx3 (aristaless-like homeobox 3): (TS17, RNA in situ) PMID:12086465; (TS15, RNA in situ) PMID:11520673; 1 more
- Alx4 (aristaless-like homeobox 4): (TS17, RNA in situ) PMID:12086465; (TS17, RNA in situ) PMID:9426253; 2 more
- Barx1 (BarH-like homeobox 1): (TS20, RNA in situ) PMID:7669690; (TS20, RNA in situ) PMID:9122247
- Carm1 (coactivator-associated arginine methyltransferase 1): (TS15, RNA in situ) PMID:19598128
- Crabp1 (cellular retinoic acid binding protein I): (TS16, immunohistochemistry) PMID:8392461; (TS15, RNA in situ) PMID:8075432; 5 more
- Crabp2 (cellular retinoic acid binding protein II): (TS17, RNA in situ) PMID:7780180; (TS15, RNA in situ) PMID:1333403; 2 more
- Ctnnb1 (catenin beta 1): (TS15, immunohistochemistry) PMID:26661618
- Elk3 (ETS transcription factor ELK3): (TS17, RNA in situ) PMID:11287193; (TS15, RNA in situ) PMID:11287193
- Enpp2 (ectonucleotide pyrophosphatase/phosphodiesterase 2): (TS20, RNA in situ) PMID:10473125
- Eps8 (EGFR pathway substrate 8): (TS17, RNA in situ) PMID:7566980
- Etv4 (ets variant 4): (TS15, RNA in situ) PMID:11578874
- Exoc1 (exocyst complex component 1): (TS19, RT-PCR) PMID:33013468
- Flrt2 (fibronectin leucine rich transmembrane protein 2): (TS15, RNA in situ) PMID:19635589
- Frzb (frizzled-related protein): (TS20, RNA in situ) PMID:30256452
- Fscn1 (fascin actin-bundling protein 1): (TS15, RNA in situ) PMID:15465486
- Gli1 (GLI-Kruppel family member GLI1): (TS20, RNA in situ) PMID:8150204
- Htr2a (5-hydroxytryptamine (serotonin) receptor 2A): (TS19, immunohistochemistry) PMID:10978843
- Htr2b (5-hydroxytryptamine (serotonin) receptor 2B): (TS19, immunohistochemistry) PMID:10978843
- Il11ra2 (interleukin 11 receptor subunit alpha 2): (TS17, RNA in situ) PMID:7813775
- Kat6b (K(lysine) acetyltransferase 6B): (TS20, RNA in situ) PMID:10821753
- Kdr (kinase insert domain protein receptor): (TS15, RNA in situ) PMID:11287193
- Lingo2 (leucine rich repeat and Ig domain containing 2): (TS17, RNA in situ) PMID:18297755; (TS18, RNA in situ) PMID:18297755
- Mgp (matrix Gla protein): (TS20, RNA in situ) PMID:7754814
- Mmrn1 (multimerin 1): (TS17, RNA in situ) PMID:14996434
- Msx1 (msh homeobox 1): (TS17, RNA in situ) PMID:12086465
- Nr2f1 (nuclear receptor subfamily 2, group F, member 1): (TS20, RNA in situ) PMID:7708064
- Nr2f2 (nuclear receptor subfamily 2, group F, member 2): (TS20, RNA in situ) PMID:7708064
- Pax3 (paired box 3): (TS16, RNA in situ) PMID:41253813
- Pbx3 (pre B cell leukemia homeobox 3): (TS17, RNA in situ) PMID:16434237
- Pclaf (PCNA clamp associated factor): (TS17, RNA in situ) PMID:16815099
- Postn (periostin, osteoblast specific factor): (TS20, RT-PCR) PMID:33013468
- Prrx2 (paired related homeobox 2): (TS20, RNA in situ) PMID:1680375
- Ptprz1 (protein tyrosine phosphatase receptor type Z, polypeptide 1): (TS19, immunohistochemistry) PMID:10861539; (TS20, immunohistochemistry) PMID:10861539
- Rara (retinoic acid receptor, alpha): (TS19, RNA in situ) PMID:9590554
- Rarb (retinoic acid receptor, beta): (TS15, RNA in situ) PMID:10842077; (TS20, RNA in situ) PMID:1966045; 3 more
- Rarg (retinoic acid receptor, gamma): (TS17, RNA in situ) PMID:1966045; (TS17, RNA in situ) PMID:10842077; 2 more
- Rbp1 (retinol binding protein 1, cellular): (TS19, RNA in situ) PMID:9590554; (TS16, immunohistochemistry) PMID:8392461
- Rxrg (retinoid X receptor gamma): (TS19, RNA in situ) PMID:9590554
- Septin5 (septin 5): (TS19, RNA in situ) PMID:10940632
- Shox2 (SHOX homeobox 2): (TS15, RNA in situ) PMID:11520673
- Slk (STE20-like kinase): (TS19, RNA in situ) PMID:33013468
- Stra6 (stimulated by retinoic acid gene 6): (TS15, RNA in situ) PMID:9203140
- Syne2 (spectrin repeat containing, nuclear envelope 2): (TS19, RT-PCR) PMID:33013468
- Tfap2a (transcription factor AP-2, alpha): (TS19, immunohistochemistry) PMID:38063857
- Tfap2b (transcription factor AP-2 beta): (TS19, immunohistochemistry) PMID:38063857
- Tfap2c (transcription factor AP-2, gamma): (TS15, RNA in situ) PMID:8808408
- Twist1 (twist basic helix-loop-helix transcription factor 1): (TS16, RNA in situ) PMID:32984348
- Vim (vimentin): (TS15, immunohistochemistry) PMID:8651505
- Wnt5a (WNT family member 5A): (TS17, RNA in situ) PMID:2279700; (TS20, RNA in situ) PMID:19608221
- Zbtb16 (zinc finger and BTB domain containing 16): (TS17, RNA in situ) PMID:7892256; (TS15, RNA in situ) PMID:7623123; 2 more

Structure: fronto-nasal process mesenchyme
Identifier: EMAPA:16683
Parent terms: part of fronto-nasal process; part of nasal process mesenchyme
